Organism: Homo sapiens
Source: ChEA3 tissue library, breast
Content: genes co-expressed with the factor in samples of this tissue

Co-expressed genes (300):
FLYWCH1P1, AC005077.5, RP5-1059H15.1, HNRNPA1P40, GGT3P, GUCY2GP, SOST, KRT18P4, RFPL3, LLNLF-136C3.1, AC007136.1, RP11-544H14.1, PRAMEF26, MED15P6, RP4-593A12.1, MRPS33P3, RP11-615I2.3, NEK4P2, AC090505.5, GAMTP2, FEM1AP4, CCDC149, RP11-478B9.3, ZP3, TAAR5,
NUTM1, RP4-614C10.1, MTND2P20, PRDX3P3, DKKL1, TMEM97P2, IGHV2OR16-5, OR52B2, AC069154.4, EXOSC3P2, AC009014.3, KCNK16, FAM220BP, OLIG3, OR6C4, CEACAMP5, KRTAP9-3, CDK20, MIPEPP1, ABC9-43961700F1.1, OR52A1, AKR1D1P1, RP11-575G13.3, MTCYBP10, AKR1B1P6,
OR5B3, RP11-158L12.2, RP11-434C1.5, RP11-118D22.3, RP11-48O20.5, RP11-88L20.1, CCL17, AC073150.6, ARL5AP2, MYCLP2, INKA2, TMEM273, AC073091.2, RP11-385M4.3, RP11-359P18.5, RP11-278L15.4, MED15P7, CTD-2343P13.1, HNRNPA1P69, AC004987.10, GPHA2, TECTB, RP11-224O19.5, KRTAP10-10, CA15P1,
RP11-21G20.4, KRTAP9-2, AC007908.1, ANKRD63, RP11-98L5.5, RP11-638O6.1, GGTLC5P, AF121897.4, MAGEB5, RP11-758H6.1, ELOCP32, FEM1AP2, RP11-278L15.3, MTHFD2P4, GSTA5, GGTLC4P, RPS12P15, CTC-327F10.1, RP11-98P2.1, IGHV3OR16-16, LINC02694, RABL2B, RP4-810F7.1, RP11-427E4.1, REXO1L3P,
OTOG, CCNB1IP1P1, QRSL1P2, ANKS6, AL133247.3, TBC1D22A, IGKV2OR2-1, C9orf85, P2RX6, ELOCP30, HOXB1, RBFOX3, CTD-2315A10.2, RP11-366M4.18, DNAJB3P, RFPL3S, GPR61, ATOH1, PLEKHD1, RP4-663N10.3, RP11-295B17.6, MTND4P21, RP4-753D5.3, AL360294.1, UNC93B6,
CDIPTOSP, MTND4P25, OR5AK3P, RP11-365D9.1, STRCP1, AKR1B10P1, CCDC187, TP53TG3GP, RPL7P25, DCAF13P3, ACCS, RP11-740D6.3, JADE2, HYAL6P, SIGLEC11, RCC2P7, RP11-265D19.7, RAET1M, SPATA31C2, FEM1AP1, RP11-138A23.1, VAX2, OR51R1P, OR51E1, RP11-12A20.4,
CTD-2008P7.7, MTND6P10, MTND5P23, RAB9BP1, ESCO1, PRAMEF11, BPIFA4P, RP11-228G3.1, GGT8P, NUP210P1, RP11-813B8.2, CTD-2336O2.2, OR1P1, GOLGA2P1, CCNT2P1, TRBV6-4, TEX56P, SPATA22, OR4R3P, PHB1P2, PIP5K1P2, CICP13, CCDC140, ZNF526, KRT18P24,
RP11-986E7.2, CFC1B, RP11-428F18.2, STRC, HMGB4, AC213203.1, RP11-249C24.12, OR8B12, ZNF16, KRTAP9-8, RNF138P2, C19orf84, BNIP3P2, PRPH, RP11-144A16.5, MROH3P, ARGFXP1, KRTAP12-3, YRDCP2, AC009541.1, RCC2P5, RP11-191L9.5, MTHFD2P6, RNF113B, OR51I1,
OR10AF1P, CES4A, NME1P1, GRAMD4P1, LILRP1, ZNF214, PHKBP1, RP4-609E1.2, CDC20P1, RPL5P16, RP3-486D24.1, RP11-272M24.2, PHB1P14, SATL1, RP6-186E3.1, OR52S1P, HCN4, RP11-505K9.3, AL928654.7, IGHVIII-67-4, RP11-507J18.1, RP3-455E7.1, RP11-841C19.4, CFL1P7, RP11-344L13.1,
RILP, C1orf94, GPN2, IL31RA, EIF2AP4, OR10J6P, SPDYE19P, AF003529.2, OR7E4P, OR52E2, RP11-96K14.1, CCL24, GTF3AP6, AC074117.13, RP3-474G15.1, MTHFD1P1, C2CD4D, DDX39BP2, OR10N1P, TUBB8P5, UBE3AP2, TPRKBP1, GAS2L2, HAUS8, CSTP2,
BCLAF1P1, FSD1, STKLD1, ZNF790, GGTLC3, KLF14, IGHV1OR15-2, RPS11P6, ANKRD33, GPR3, OR5AL1, FAR2, ZNF346, GOLGA8S, TPTE2, RP11-534I8.1, KLF18, RP11-468N14.10, ACER1, PRAMEF17, RP11-12A20.13, KRT18P3, PPIAP7, NPC1L1, ZNF587P1,
PTGER1, VN1R96P, ZNF705G, SNX18P23, CEND1, SEBOX, KRT18P45, RAPSN, FGF22, GS1-259H13.13, RPEP5, CTD-2267D19.7, ITIH6, OR5AR1, RP11-1036F1.1, RPL23AP54, OR4K16P, LGALS17A, CCT6P2, RP11-265D19.6, ROBO3, IGHV3-47, RP11-834C11.12, GAPDHP1, IDH3G

Transcription factor: GLI1 (GLI family zinc finger 1)
